Organism: Homo sapiens
Source: Harmonizome dataset HMDB Metabolites of Enzymes
Set type: metabolite
Association: protein-metabolite associations by manual literature curation
Measurement: association by literature curation

Genes (34):
- CEL (carboxyl ester lipase)
- SLC27A1 (solute carrier family 27 member 1)
- MTTP (microsomal triglyceride transfer protein)
- CPT1B (carnitine palmitoyltransferase 1B)
- DGAT1 (diacylglycerol O-acyltransferase 1)
- PNLIP (pancreatic lipase)
- APOA5 (apolipoprotein A5)
- CES1 (carboxylesterase 1)
- APOE (apolipoprotein E)
- CPT2 (carnitine palmitoyltransferase 2)
- LIPC (lipase C, hepatic type)
- DGAT2 (diacylglycerol O-acyltransferase 2)
- CPT1A (carnitine palmitoyltransferase 1A)
- MOGAT2 (monoacylglycerol O-acyltransferase 2)
- PNPLA3 (patatin like domain 3, 1-acylglycerol-3-phosphate O-acyltransferase)
- APOC3 (apolipoprotein C3)
- PNLIPRP1 (pancreatic lipase related protein 1)
- MOGAT3 (monoacylglycerol O-acyltransferase 3)
- CD36 (CD36 molecule (CD36 blood group))
- LIPE (lipase E, hormone sensitive type)
- APOA4 (apolipoprotein A4)
- P4HB (prolyl 4-hydroxylase subunit beta)
- PNPLA4 (patatin like domain 4, phospholipase and triacylglycerol lipase)
- MGLL (monoglyceride lipase)
- PNLIPRP2 (pancreatic lipase related protein 2 (gene/pseudogene))
- LIPG (lipase G, endothelial type)
- MOGAT1 (monoacylglycerol O-acyltransferase 1)
- LIPA (lipase A, lysosomal acid type)
- LIPF (lipase F, gastric type)
- APOA1 (apolipoprotein A1)
- APOB (apolipoprotein B)
- LPL (lipoprotein lipase)
- PLB1 (phospholipase B1)
- CETP (cholesteryl ester transfer protein)

Gene list: TG(22:5(4Z,7Z,10Z,13Z,16Z)/24:0/22:5(7Z,10Z,13Z,16Z,19Z))
Link: http://www.hmdb.ca/metabolites/HMDB54962
